# mannose-1-phosphate guanylyltransferase (GTP) activity

Organism: Caenorhabditis elegans
Source: Gene Ontology annotations
Aspect: molecular function
Evidence codes: IBA biological aspect of ancestor; IEA electronic annotation; ISS sequence or structural similarity

Catalysis of the reaction: alpha-D-mannose 1-phosphate + GTP = diphosphate + GDP-alpha-D-mannose.

Genes annotated directly (1):
- tag-335 (Mannose-1-phosphate guanylyltransferase catalytic subunit beta): enables, IEA; ISS; IBA

Identifier: GO:0004475
Synonyms: GTP:mannose-1-phosphate guanylyltransferase activity
Parent terms: is a guanylyltransferase activity
